Organism: Xenopus tropicalis
Source: Alliance of Genome Resources disease annotations
Evidence codes: IEA electronic annotation

Associated genes (1):
- dnaaf1 (dynein axonemal assembly factor 1): implicated via orthology, IEA based on DNAAF1 (Hsa)

Disease: primary ciliary dyskinesia 13
A primary ciliary dyskinesia that is characterized by inner and outer dynein arm defect, immotile cilia, and variable occurence of laterality defects and has material basis in homozygous or compound heterozygous mutation in the LRRC50 gene on chromosome 16q23-q24.
Identifier: DOID:0110618
Synonyms: CILD13; DNAAF1-related condition; DNAAF1-RELATED DISORDERS; primary ciliary dyskinesia 13, with or without situs inversus
Parent terms: is a primary ciliary dyskinesia
